Achromatopsia 3
Homo sapiens, Enrichr library Rare Diseases AutoRIF Gene Lists

Set type: genes associated with a disease
Resource: https://amp.pharm.mssm.edu/geneshot/

Genes (138):
ABCA4, ABO, AIPL1, ALMS1, AMN, APP, ARC, ATF6, ATP13A2, BAD, BDNF, BPI, CA2, CABP4, CACNA1F, CACNA2D4, CAD, CAPS, CARS1, CASP3, CASP7, CAST, CBS, CCS, CD4,
CGA, CHIA, CHM, CLRN1, CNGA1, CNGA3, CNGB1, CNGB3, CNTF, CPD, CRB1, CRX, CYP3A4, CYP3A5, DENND2B, DIO2, DIO3, DRD4, EDA, ELOVL4, ERG, F2, F8, F9, FAS,
FH, FRY, FST, G6PD, GABRA3, GALT, GAN, GNAT1, GNAT2, GPR179, GRK1, GRM6, GUCA1A, GUCY2D, HCN1, HLA-B, HLA-P, ITPR1, KCNV2, KIT, KLHL27, LRRK2, MBP, MCC, MERTK,
MFSD8, MITF, MSC, MSN, MYO7A, NAGA, NODAL, NR2E3, NRL, NTS, NYX, OPA1, OPN1LW, OPN1MW, OPN1SW, PAX6, PDE6A, PDE6B, PDE6C, PDE6G, PDE6H, PINK1, PIP, POC1B, POLE,
PRKN, PRPH, PSD, PURB, RD3, RDH5, REN, RET, RGS9, RHO, RIOX2, RPE, RPE65, RPGR, RS1, SAG, SLC16A2, SLC38A8, SNCA, SPP1, SPP2, SRL, SST, ST14, STAR,
STS, TANK, TES, TEX28, THRA, THRB, TRPM1, TUB, TULP1, UBC, VIT, WFS1, XG
